# mitochondrial nucleoid

Organism: Homo sapiens
Source: Harmonizome dataset COMPARTMENTS Text-mining Protein Localization Evidence Scores
Set type: cellular component
Association: protein-cellular component associations from automated text-mining of biomedical literature
Measurement: association by text-mining

The region of a mitochondrion to which the DNA is confined. (Gene Ontology, GO_0042645)

Genes (506):
TFAM, POLG, MT-ATP8, TWNK, HVCN1, NPTX2, UCN, CS, NDC1, GJB2, DGUOK, COX6CP4, TYMP, OGG1, NRF1, COX4I1, MTERF1, TFB2M, SLC26A4, POLG2, RRM2B, SSBP1, MPV17, POLRMT, SOD2,
SUCLA2, PPARGC1A, RAG1, TFB1M, MFN2, PTGS1, PPARG, FAM20C, TK2, SURF1, INS, NDUFA1, SUCLG1, ARHGAP21, SLC25A4, FXN, MFN1, DNAH8, OPA3, RPS3, GJB3, MUTYH, CTNNA2, OPA1, GNB1,
EDNRB, SCAI, SIRT1, SCO2, ACO2, TP53, WFS1, TRMU, TOP1MT, LIG3, STAB2, UNG, NDUFS2, SRY, AMELY, GJB6, GABPB1, AMELX, DCK, UCP2, TK1, HLA-DQA1, CAT, NDUFS1, LRPPRC,
COX10, CASP3, BAX, TMEM70, GPX1, TCEA1, MSH2, ANOS1, UCP1, DNM1L, COX5B, SYPL1, ZFY, EEF1A1, PIF1, NDUFA5, GPX4, SIRT3, PUS1, EEF1A1P6, TOP1, NDUFV1, EXOG, GPX5, GAPDH,
SCO1, ENDOG, COX8A, HGS, COX5A, TRMT10C, NDUFA9, GCK, FIS1, CTU2, DUS3L, IMMT, INSC, MRPS12, MC1R, NDUFAF5, MGME1, MRM1, PPRC1, APOE, COXFA4, ELAC2, COX7A1, KLHL17, RAG2,
RPS14, GSTT4, GSTT1, UCP3, LONP1, MTPAP, ACTG1, CFAP410, GFM1, AIFM1, OTOF, TIMM8A, ZFX, RPS11, ACTB, NDUFS7, CRYZ, CD4, NDUFAF1, TDP1, AVPR2, COX15, GSTM1, HSPD1, RNASEH1,
COX6A1, C1D, MRM2, NEIL1, HK2, NTHL1, PHB1, DHODH, PTCD1, SERAC1, HADH, MRPL11, MDH2, CASP9, ESRRA, RIDA, LARS1, DARS2, HSPA4, MPI, NDUFV2, APEX2, GPI, JAG2, ATP5PO,
PTCD2, ALDH2, TNF, PDHA1, MDH1, PRRC2A, LIG4, NOS3, LIG1, RECQL4, SDHC, NDUFS3, MRPL43, NDUFS4, TLR9, PRDX3, AKT1, FH, NAA35, PINK1, MTHFR, CYP2E1, HMOX1, PNPT1, NDUFS8,
NDUFB3, NDUFA11, APOLD1, HNF1A, RPS13, ATPAF2, MRPL12, MTO1, BCS1L, HLA-DPB1, NDUFC2, MRPS7, PPARA, FEV, FBXL4, PID1, TERT, UST, NOTCH3, YARS2, FGA, ZNF410, MRM3, CCL1, BCL2L1,
HIBCH, HTR2A, DNTT, CBS, DECR1, FST, RAD52, LRBA, GABPA, REV3L, F13B, DENR, SDHD, TMBIM6, AARS1, RPS5, SLC25A38, COX6B1, NDUFB8, XRCC1, HLA-C, HIF1A, FABP3, RPS12, RMND1,
SPG7, NDUFA7, ADH4, HES2, MYH14, UQCRFS1, AGK, ATM, RNASEH2A, GDAP1, BRCA1, RGMB, CYCS, CTU1, ATXN3, PHB2, NOTCH4, TIMM23, SULT4A1, DAP3, MLH1, IDH2, NDUFAF6, PRORP, SIRT4,
RPL10, HERC2, PARL, PPA2, SIRT5, HTT, ATP5PD, POLI, ADH1B, RPF2, IRS1, SLC25A2, ST6GALNAC1, PTEN, LARS2, MCAT, IGFL2, PABPC5, PPY2P, IARS1, ABCB7, MTERF3, GGN, NCR2, SREBF1,
RBP3, PHETA1, ERAL1, SOX13, TRPC4AP, DNMT3B, EYA1, COX7A2, MRTO4, MRPL38, EXO1, POU3F4, ACSM4, METAP1D, MRPL27, SIX1, PARP1, PPARGC1B, NDUFC1, LINC00207, RNF14, LEP, GOLPH3, OTC, AFG3L2,
CREB1, CCL16, DHFR, NUDT1, RBBP9, DNAJA3, RPS2, CFH, TACO1, GCG, COX11, DNM1, BNIP3, METTL17, MPV17L2, TPI1, NDUFA8, SDHB, C1QL3, UPP1, SRBD1, MPIG6B, ACAD9, MTOR, AGA,
SIRT7, INPP1, WDR36, MRPS5, COG8, HK1, MRPL18, NDUFS6, TEFM, TMPRSS13, LETM2, FEN1, DNASE1L1, VSX2, SACS, ATAD1, ERCC2, CALCR, LCLAT1, MYOC, BAHCC1, NOA1, MTERF2, VIRMA, LATS1,
FPR3, PHKA2, FBF1, POU5F1, NDUFAF2, SLIRP, CLPB, POMC, AMPD1, PFKM, COX16, PNKP, DMD, ALAS2, NDUFB9, HOGA1, IGF1, IDH1, ATP5F1A, SIRT6, DAZ2, PC, RPL5, CHCHD10, CMPK1,
MRPL47, RPS19, DAZ1, TENT4A, MFF, ABCB8, HTRA2, DTYMK, PRIM1, IL6, MSH6, MGAM, GFER, CLEC3A, OPTN, RPTOR, ACE, IRF2BP1, CARD17P, MRPS10, KRTAP1-3, CHRDL2, YME1L1, ACADVL, CHML,
DHFR2, RPF1, MRPL2, COX18, SIRT2, RARS2, C1QTNF6, TOP3A, TUFM, CLEC2B, DDX21, PPIF, FGF21, LRCH4, CLEC10A, CR1, UQCRC1, MTRF1, PURA, GARS1, SLC19A2, LDHB, CMPK2, IBA57, DNA2,
FOXJ3, HES4, GZMM, NLRP3, APTX, DNASE1L2, BCL2, DNAJC19, ATP5F1E, OAZ3, NPS, TMEM126B, ESR2, SLC29A3, NME3, RAD51, LAD1, TIMM44, CNR1, PDPN, NDUFB1, LMX1B, PRKCI, APP, MRPL37,
LMNA, COX6C, KRTAP1-1, WRN, OR1L6, PIGY, NANOG, ATP9B, RAD50, FRY, NME4, GH2, PARK7, OGDH, DNMT3A, SLC25A6, MRPS11, TSPO, MYH6, CHCHD1, NDUFAF3, HNMT, NIPSNAP2, JUN, MIRLET7B,
PGAM2, LDB3, LRRK2, BECN1, APEX1, SLC25A27
